thymidylate synthase activity (GO:0004799)
Homo sapiens, miEAA, GO Annotations indirect mature

microRNAs (13):
hsa-miR-99a-5p hsa-miR-484 hsa-miR-194-5p hsa-miR-18a-3p hsa-miR-193a-3p hsa-miR-433-3p hsa-miR-26b-5p hsa-miR-34a-5p hsa-miR-193b-3p hsa-let-7b-5p hsa-miR-203a-3p hsa-miR-196a-5p hsa-miR-615-3p
